Type I hemidesmosome assembly
Homo sapiens, Enrichr library BioPlanet 2019

Set type: genes taking part in a curated pathway
Resource: https://tripod.nih.gov/bioplanet/

Genes (9):
- CD151 (CD151 molecule (Raph blood group))
- COL17A1 (collagen type XVII alpha 1 chain)
- DST (dystonin)
- ITGA6 (integrin subunit alpha 6)
- ITGB4 (integrin subunit beta 4)
- LAMA3 (laminin subunit alpha 3)
- LAMB3 (laminin subunit beta 3)
- LAMC2 (laminin subunit gamma 2)
- PLEC (plectin)
